Set: u7 snrnp
Species: Homo sapiens
Database: Harmonizome dataset COMPARTMENTS Text-mining Protein Localization Evidence Scores
Description: A ribonucleoprotein complex that contains the U7 snRNA and is required for the 3'-end processing of replication-dependent histone pre-mRNAs. (Gene Ontology, GO_0005683)
Set type: cellular component
Association: protein-cellular component associations from automated text-mining of biomedical literature
Measurement: association by text-mining

Genes (46):
LSM11, LSM10, SLBP, SYMPK, ZNF473, WDR33, SNRPD1, CPSF1, CSTF2, SNRPD2, ERI1, HNRNPUL1, CPSF3, CPSF2, PRMT5, XRN2, HINFP, COIL, TRIM10, TRIM26, H4C4, H4C15, H4C5, H4C2, H4C1,
H4C3, H4C11, H4C12, H4C9, H4C8, H4C16, H4C14, H4C6, H4C13, TRIM15, CPSF6, DHX15, CBS, LSM1, NPAT, H3-3B, H3-3A, H3-7, H2AC20, H2AC19, H2AC18
